microRNA set: P4HA2
Species: Homo sapiens
Database: miEAA, NPInter precursor

microRNAs (2):
hsa-mir-107, hsa-mir-6807
